Flecainide Action Pathway
Homo sapiens, SMPDB, Enrichment Map gene sets

Identifier: SMP0000331

Genes (47):
- ABCC8 (ATP binding cassette subfamily C member 8)
- ABCC9 (ATP binding cassette subfamily C member 9)
- ADRB1 (adrenoceptor beta 1)
- ALG10B (ALG10 alpha-1,2-glucosyltransferase B)
- ATP1A1 (ATPase Na+/K+ transporting subunit alpha 1)
- ATP1A2 (ATPase Na+/K+ transporting subunit alpha 2)
- ATP1A3 (ATPase Na+/K+ transporting subunit alpha 3)
- ATP1A4 (ATPase Na+/K+ transporting subunit alpha 4)
- ATP1B1 (ATPase Na+/K+ transporting subunit beta 1)
- ATP1B2 (ATPase Na+/K+ transporting subunit beta 2)
- ATP1B3 (ATPase Na+/K+ transporting subunit beta 3)
- ATP1B4 (ATPase Na+/K+ transporting family member beta 4)
- ATP2A2 (ATPase sarcoplasmic/endoplasmic reticulum Ca2+ transporting 2)
- CACNA1C (calcium voltage-gated channel subunit alpha1 C)
- CACNA1G (calcium voltage-gated channel subunit alpha1 G)
- CACNA1H (calcium voltage-gated channel subunit alpha1 H)
- CACNA2D2 (calcium voltage-gated channel auxiliary subunit alpha2delta 2)
- CACNB1 (calcium voltage-gated channel auxiliary subunit beta 1)
- CHRM2 (cholinergic receptor muscarinic 2)
- DLG1 (discs large MAGUK scaffold protein 1)
- FXYD2 (FXYD domain containing ion transport regulator 2)
- HCN4 (hyperpolarization activated cyclic nucleotide gated potassium channel 4)
- KCNA5 (potassium voltage-gated channel subfamily A member 5)
- KCND3 (potassium voltage-gated channel subfamily D member 3)
- KCNE1 (potassium voltage-gated channel subfamily E regulatory subunit 1)
- KCNE2 (potassium voltage-gated channel subfamily E regulatory subunit 2)
- KCNH2 (potassium voltage-gated channel subfamily H member 2)
- KCNIP2 (potassium voltage-gated channel interacting protein 2)
- KCNJ11 (potassium inwardly rectifying channel subfamily J member 11)
- KCNJ2 (potassium inwardly rectifying channel subfamily J member 2)
- KCNJ3 (potassium inwardly rectifying channel subfamily J member 3)
- KCNJ4 (potassium inwardly rectifying channel subfamily J member 4)
- KCNJ5 (potassium inwardly rectifying channel subfamily J member 5)
- KCNJ8 (potassium inwardly rectifying channel subfamily J member 8)
- KCNK1 (potassium two pore domain channel subfamily K member 1)
- KCNQ1 (potassium voltage-gated channel subfamily Q member 1)
- PLN (phospholamban)
- PRKACA (protein kinase cAMP-activated catalytic subunit alpha)
- PRKAR1A (protein kinase cAMP-dependent type I regulatory subunit alpha)
- RYR2 (ryanodine receptor 2)
- SCN5A (sodium voltage-gated channel alpha subunit 5)
- SLC8A1 (solute carrier family 8 member A1)
- SNTA1 (syntrophin alpha 1)
- SNTB1 (syntrophin beta 1)
- SNTB2 (syntrophin beta 2)
- TPM1 (tropomyosin 1)
- TPM2 (tropomyosin 2)
